CCAAT-binding factor complex
Candida parapsilosis CDC317, Gene Ontology annotations

A heteromeric transcription factor complex that binds to the CCAAT-box upstream of promoters; functions as both an activator and a repressor, depending on its interacting cofactors. Typically trimeric consisting of NFYA, NFYB and NFYC subunits. In Saccharomyces, it activates the transcription of genes in response to growth in a nonfermentable carbon source and consists of four known subunits: HAP2, HAP3, HAP4 and HAP5.

Identifier: GO:0016602
Parent terms: is a RNA polymerase II transcription regulator complex
Aspect: cellular component
Evidence codes: IEA electronic annotation

Genes annotated directly (1):
- HAP3 (Hap3p): part of, IEA
